Gene set: ritonavir CTD 00007290
Species: Homo sapiens
Database: Enrichr library DSigDB
Set type: genes related to a drug: targets, kinase assay hits, perturbation signatures and literature links
Resource: http://tanlab.ucdenver.edu/DSigDB/DSigDBv1.0/

Genes (70):
ABCB1 ABCB11 ADIPOQ ALB BAK1 BCL2 BCL2L1 BIRC5 CACNA1H CASP1 CASP3 CCL2 CCL3 CCNA2 CCNB1 CCND1 CCND2 CCNE2 CDK2 CDK3 CDK4 CDK5 CDK6 CDKN1A CDKN1B
CDKN2B CYP1A2 CYP2B6 CYP2C19 CYP2C8 CYP2C9 CYP2D6 CYP3A4 CYP3A5 E2F1 E2F2 E2F3 ESR1 FASLG FOS HMOX1 IFNG IL6 JUN KAT2A LEP LMNA MYC NFKB1 NFKBIA
NOS3 NPSR1 NR1I2 NR3C1 PARP1 PPARG RB1 RBL1 RBL2 REL RELA SCARB1 SRC STAT3 TDP1 TNF TP53 UGT1A1 VDR ZMPSTE24
